gallbladder carcinoma
Danio rerio, Alliance of Genome Resources disease annotations

A gallbladder cancer that has material basis in abnormally proliferating cells derives from epithelial cells.

Identifier: DOID:4948
Synonyms: cancer of the gallbladder; carcinoma of gallbladder
Parent terms: is a carcinoma; is a gallbladder cancer
Child terms with annotated genes: gallbladder adenocarcinoma (5); adenosquamous gallbladder carcinoma (3)
Evidence codes: IEA electronic annotation

Associated genes (23):
- tjp1a (tight junction protein 1a): marker via orthology, IEA based on TJP1 (Hsa)
- tgfa (transforming growth factor, alpha): marker via orthology, IEA based on TGFA (Hsa)
- ptch1 (patched 1): marker via orthology, IEA based on PTCH1 (Hsa)
- rac1a (Rac family small GTPase 1a): marker via orthology, IEA based on RAC1 (Hsa)
- gpx3 (glutathione peroxidase 3): marker via orthology, IEA based on GPX3 (Hsa)
- tjp1b (tight junction protein 1b): marker via orthology, IEA based on TJP1 (Hsa)
- rac1b (Rac family small GTPase 1b): marker via orthology, IEA based on RAC1 (Hsa)
- gbgt1l9 (globoside alpha-1,3-N-acetylgalactosaminyltransferase 1, like 9): implicated via orthology, IEA based on ABO (Hsa)
- ubr5 (ubiquitin protein ligase E3 component n-recognin 5): implicated via orthology, IEA based on UBR5 (Hsa)
- il10 (interleukin 10): implicated via orthology, IEA based on IL10 (Hsa)
- antxr1d (ANTXR cell adhesion molecule 1d): marker via orthology, IEA based on ANTXR1 (Hsa)
- cfl1 (cofilin 1): marker via orthology, IEA based on CFL1 (Hsa)
- antxr1c (ANTXR cell adhesion molecule 1c): marker via orthology, IEA based on ANTXR1 (Hsa)
- tert (telomerase reverse transcriptase): implicated via orthology, IEA based on TERT (Hsa)
- antxr1b (ANTXR cell adhesion molecule 1b): marker via orthology, IEA based on ANTXR1 (Hsa)
- clptm1l (CLPTM1 like): implicated via orthology, IEA based on CLPTM1L (Hsa)
- gbgt1l1 (globoside alpha-1,3-N-acetylgalactosaminyltransferase 1, like 1): implicated via orthology, IEA based on ABO (Hsa)
- birc2 (baculoviral IAP repeat containing 2): marker via orthology, IEA based on BIRC3 (Hsa)
- mtus1a (microtubule associated tumor suppressor 1a): marker via orthology, IEA based on MTUS1 (Hsa)
- mtus1b (microtubule associated tumor suppressor 1b): marker via orthology, IEA based on MTUS1 (Hsa)
- actr3 (actin related protein 3): marker via orthology, IEA based on ACTR3 (Hsa)
- tymp (thymidine phosphorylase): marker via orthology, IEA based on TYMP (Hsa)
- antxr1a (ANTXR cell adhesion molecule 1a): marker via orthology, IEA based on ANTXR1 (Hsa)

Further genes annotated to more specific terms (5):
ace, cdk1, ddr2a, ddr2b, ifitm1
